Organism: Homo sapiens
Source: Harmonizome dataset COMPARTMENTS Text-mining Protein Localization Evidence Scores
Set type: cellular component
Association: protein-cellular component associations from automated text-mining of biomedical literature
Measurement: association by text-mining

Genes (29):
- DTNB (dystrobrevin beta)
- DMD (dystrophin)
- DYTN (dystrotelin)
- UTRN (utrophin)
- DAG1 (dystroglycan 1)
- SNTA1 (syntrophin alpha 1)
- DTNBP1 (dystrobrevin binding protein 1)
- SNTG2 (syntrophin gamma 2)
- SNTB1 (syntrophin beta 1)
- HMG20B (high mobility group 20B)
- SNTB2 (syntrophin beta 2)
- KIF5A (kinesin family member 5A)
- SGCZ (sarcoglycan zeta)
- DRP2 (dystrophin related protein 2)
- SSPN (sarcospan)
- KIF5B (kinesin family member 5B)
- VEZF1 (vascular endothelial zinc finger 1)
- KIF5C (kinesin family member 5C)
- DTNA (dystrobrevin alpha)
- AQP9 (aquaporin 9)
- PRKAR2B (protein kinase cAMP-dependent type II regulatory subunit beta)
- SNAPIN (SNAP associated protein)
- BLOC1S6 (biogenesis of lysosomal organelles complex 1 subunit 6)
- AQP4 (aquaporin 4)
- REST (RE1 silencing transcription factor)
- UBC (ubiquitin C)
- SGCD (sarcoglycan delta)
- DNM2 (dynamin 2)
- PHB1 (prohibitin 1)

Gene set: dystrobrevin complex
A protein complex comprising alpha- and beta-dystrobrevin; forms part of the dystrophin glycoprotein complex. (Gene Ontology, GO_0016014)
